Organism: Homo sapiens
Source: Probes & Drugs

Targets (8):
- CA9 (carbonic anhydrase 9): biochemical pActivity 6.87
- CA1 (carbonic anhydrase 1): biochemical pActivity 4.69
- CA7 (carbonic anhydrase 7): biochemical pActivity 5.14
- CA14 (carbonic anhydrase 14): biochemical pActivity 6.14
- CA4 (carbonic anhydrase 4): biochemical pActivity 5.59
- CA2 (carbonic anhydrase 2): biochemical pActivity 6.64
- CA12 (carbonic anhydrase 12): biochemical pActivity 6.6
- CA5A (carbonic anhydrase 5A): biochemical pActivity 7.02

Compound: PD180110
